Organism: Homo sapiens
Source: Gene Ontology annotations
Aspect: biological process
Evidence codes: IBA biological aspect of ancestor; IEA electronic annotation; ISS sequence or structural similarity; NAS non-traceable author statement

Genes annotated directly (9):
- NLGN2 (neuroligin 2): involved in, ISS; IEA
- NRXN1 (neurexin 1): involved in, NAS PMID:16846852
- ZDHHC12 (zDHHC palmitoyltransferase 12): involved in, ISS; IEA
- ADRA1A (adrenoceptor alpha 1A): involved in, ISS
- ZDHHC3 (zDHHC palmitoyltransferase 3): involved in, ISS; IEA
- NALCN (sodium leak channel, non-selective): involved in, IBA
- NLGN1 (neuroligin 1): involved in, NAS PMID:16846852; ISS
- NPS (neuropeptide S): involved in, IBA
- HAP1 (huntingtin associated protein 1): involved in, ISS

Genes annotated directly: involved in, IEA (4):
CRHR1, KIF5B, TAC1, TACR1

Complexes and other annotated entities (1):
- NLGN1(-SSA-SSB) - NRXN1-beta(-SS4) complex: involved in, NAS PMID:16846852

GO term: positive regulation of synaptic transmission, GABAergic
Any process that activates, maintains or increases the frequency, rate or extent of GABAergic synaptic transmission, the process of communication from a neuron to another neuron across a synapse using the neurotransmitter gamma-aminobutyric acid (GABA).
Identifier: GO:0032230
Synonyms: up regulation of synaptic transmission, GABAergic; up-regulation of synaptic transmission, GABAergic; upregulation of synaptic transmission, GABAergic
Parent terms: is a regulation of synaptic transmission, GABAergic; is a positive regulation of synaptic transmission
Regulates: positively regulates synaptic transmission, GABAergic
